Gene list: Motor Cortex-cross-species Cluster-Oligodendrocyte 2
Species: Homo sapiens
Database: Enrichr library Azimuth 2023
Set type: marker genes of a cell type
Resource: https://azimuth.hubmapconsortium.org/

Genes (9):
BCAS1 CERCAM DOCK5 ENPP2 LINC00609 NLGN1 OPALIN PLXDC2 UGT8
